cytoskeleton organization
Saccharomyces cerevisiae S288C, Gene Ontology annotations

A process that is carried out at the cellular level which results in the assembly, arrangement of constituent parts, or disassembly of cytoskeletal structures.

Identifier: GO:0007010
Synonyms: cytoskeleton organisation
Parent terms: is a organelle organization
Child terms with annotated genes: microtubule cytoskeleton organization (95); actin cytoskeleton organization (131); cortical cytoskeleton organization (50); establishment or maintenance of cytoskeleton polarity (24); septin cytoskeleton organization (43); intermediate filament cytoskeleton organization (1)
Aspect: biological process
Evidence codes: IBA biological aspect of ancestor; IEA electronic annotation; IGI genetic interaction; IMP mutant phenotype

Genes annotated directly (9):
- TUB2 (beta-tubulin): involved in, IMP PMID:28013290
- MDM20 (Mdm20p): involved in, IMP PMID:9105043; IBA
- TOR2 (phosphatidylinositol kinase-related protein kinase TOR2): involved in, IMP PMID:9475724
- PFD1 (prefolding complex chaperone subunit): involved in, IMP PMID:9630229
- HSP42 (heat shock protein HSP42): involved in, IMP PMID:9199338
- CMD1 (calmodulin): involved in, IMP PMID:8310294
- STH1 (RSC chromatin remodeling complex ATPase subunit STH1): involved in, IGI with MID2 PMID:12072455; IGI with SLG1 PMID:12072455; IMP PMID:12072455
- BBC1 (Bbc1p): involved in, IGI with SAC6 PMID:11901111; IGI with SLA1 PMID:11901111
- BUD14 (protein phosphatase regulator BUD14): involved in, IMP PMID:16107882

Genes annotated directly: involved in, IEA (8):
BIM1, CDC24, IQG1, MHP1, SCP1, SRV2, TUB1, TUB3

Genes annotated directly: involved in, IBA (4):
FAR11 HOF1 RGD2 VID30

Complexes and other annotated entities (3):
- Gamma tubulin small complex: involved in, IEA
- Spindle pole body central plaque complex: involved in, IEA
- Spindle pole body intermediate layer 2 complex: involved in, IEA

Further genes annotated to more specific terms (234):
ABM1, ABP1, ACF2, ACT1, AFR1, AGE1, AIM3, AIP1, AIP5, AKL1, ARC15, ARC18, ARC19, ARC35, ARC40, ARF3, ARK1, ARP1, ARP10, ARP2, ARP3, ASE1, ASK10, ASR1, AVO1,
AVO2, BBP1, BEM2, BEM3, BIK1, BIL1, BIR1, BIT61, BNI1, BNI4, BNI5, BNR1, BOI1, BOI2, BUD4, BUD6, BZZ1, CAP1, CAP2, CBF2, CBK1, CDC10, CDC11, CDC12, CDC14,
CDC15, CDC28, CDC3, CDC31, CDC37, CDC42, CDC48, CDC5, CEP3, CHC1, CHS2, CIK1, CIN1, CIN2, CIN8, CLA4, CLB1, CNM67, COF1, CRN1, CTF13, DMA1, DMA2, DSK2, DYN1,
DYN2, DYN3, EDE1, ELM1, END3, ENT1, ENT2, ENT3, ENT4, ENT5, FIN1, FMP45, GCS1, GEA1, GEA2, GIC1, GIC2, GID12, GIN4, GLE2, GRX3, GRX4, GVP36, HCM1, ICE2,
IPL1, IRC15, JNM1, KAR1, KAR3, KAR9, KCC4, KIP1, KIP2, KIP3, LAS17, LDB17, LDB18, LIA1, LMO1, LRG1, LSB3, LSB5, LST8, MIF2, MIH1, MLC1, MLC2, MLF3, MLP2,
MPS1, MPS2, MPS3, MSB3, MSB4, MSS4, MYO1, MYO2, MYO3, MYO4, MYO5, NAP1, NBP1, NDC1, NIP100, NPL4, NUD1, NUF2, NUM1, PAC1, PAC11, PAC2, PAN1, PBS2, PCL1,
PCL2, PEA2, PFY1, PHO85, PKC1, PLP2, POM152, POM34, PRK1, RAX2, RDI1, RGA1, RGA2, RGC1, RGD1, RGD3, RHO1, RHO2, RHO3, RHO4, RHO5, ROT1, RRD1, RRD2, RTS1,
RVS161, RVS167, SAC6, SAP1, SCD5, SFI1, SFK1, SHE1, SHE4, SHP1, SHS1, SIW14, SKP1, SLA1, SLA2, SLG1, SLI15, SLK19, SLM1, SLM2, SNF1, SPA2, SPC110, SPC29, SPC42,
SPC72, SPC97, SPC98, SPO1, SPR28, SPS1, STT4, STU1, STU2, SUR7, SWF1, SYP1, TEF1, TEF2, TEM1, TPD3, TPM1, TPM2, TSC11, TUB4, TVP38, TWF1, UBC9, VHS2, VIK1,
VPS1, WHI2, YBP2, YER158C, YHS7, YNL194C, YSC84, YTA6, ZIP1
